Mitotic growth and transcription activator (BAF190A)
Therapeutic Target Database, literature-reported target

Gene: SMARCA4
Synonyms: Transcription activator BRG1; SWI/SNF-related matrix-associated actin-dependent regulator of chromatin subfamily A member 4; SNF2L4; SNF2B; SNF2-beta; Protein brahma homolog 1; Protein BRG-1; BRG1-associated factor 190A; BRG1; ATP-dependent helicase SMARCA4
Class: Acid anhydride hydrolase
EC number: EC 3.6.4.-
Function: Component of SWI/SNF chromatin remodeling complexes that carry out key enzymatic activities, changing chromatin structure by altering DNA-histone contacts within a nucleosome in an ATP-dependent manner. Component of the CREST-BRG1 complex, a multiprotein complex that regulates promoter activation by orchestrating the calcium-dependent release of a repressor complex and the recruitment of an activator complex. In resting neurons, transcription of the c-FOS promoter is inhibited by SMARCA4-dependent recruitment of a phospho-RB1-HDAC repressor complex. Upon calcium influx, RB1 is dephosphorylated by calcineurin, which leads to release of the repressor complex. At the same time, there is increased recruitment of CREBBP to the promoter by a CREST-dependent mechanism, which leads to transcriptional activation. The CREST-BRG1 complex also binds to the NR2B promoter, and activity-dependent induction of NR2B expression involves the release of HDAC1 and recruitment of CREBBP. Belongs to the neural progenitors-specific chromatin remodeling complex (npBAF complex) and the neuron-specific chromatin remodeling complex (nBAF complex). During neural development, a switch from a stem/progenitor to a postmitotic chromatin remodeling mechanism occurs as neurons exit the cell cycle and become committed to their adult state. The transition from proliferating neural stem/progenitor cells to postmitotic neurons requires a switch in subunit composition of the npBAF and nBAF complexes. As neural progenitors exit mitosis and differentiate into neurons, npBAF complexes which contain ACTL6A/BAF53A and PHF10/BAF45A, are exchanged for homologous alternative ACTL6B/BAF53B and DPF1/BAF45B or DPF3/BAF45C subunits in neuron-specific complexes (nBAF). The npBAF complex is essential for the self-renewal/proliferative capacity of the multipotent neural stem cells. The nBAF complex along with CREST plays a role regulating the activity of genes essential for dendrite growth. SMARCA4/BAF190A may promote neural stem cell self-renewal/proliferation by enhancing Notch-dependent proliferative signals, while concurrently making the neural stem cell insensitive to SHH-dependent differentiating cues. Acts as a corepressor of ZEB1 to regulate E-cadherin transcription and is required for induction of epithelial-mesenchymal transition (EMT) by ZEB1. Binds via DLX1 to enhancers located in the intergenic region between DLX5 and DLX6 and this binding is stabilized by the long non-coding RNA (lncRNA) Evf2. Binds to RNA in a promiscuous manner. Binding to RNAs including lncRNA Evf2 leads to inhibition of SMARCA4 ATPase and chromatin remodeling activities. Involved in transcriptional activation and repression of select genes by chromatin remodeling (alteration of DNA-nucleosome topology).

Drugs by highest clinical status
Investigative: PFI-3 (inhibitor)
